Organism: Rattus norvegicus
Source: Rat Genome Database disease ontology annotations
Evidence codes: ISO sequence orthology; ISS sequence or structural similarity

Genes annotated directly (29):
- Acta1 (actin, alpha 1, skeletal muscle): ISO PMID:28167124
- Acta2 (actin alpha 2, smooth muscle): ISO from ClinVar PMID:19409525 | ameliorates, ISO PMID:33403385
- Kif6 (kinesin family member 6): ISO PMID:28097184
- Mir145 (microRNA 145): ISO PMID:28167124; ISO PMID:30787994 | severity, ISO PMID:30900421
- Mmp2 (matrix metallopeptidase 2): treatment, ISO PMID:33403385
- Spp1 (secreted phosphoprotein 1): ISO PMID:28167124; ISO PMID:30787994
- Nono (non-POU domain containing, octamer-binding): ISO PMID:24720418
- Mir143 (microRNA 143): ISO PMID:28167124; ISO PMID:30787994
- Il1rl1 (interleukin 1 receptor-like 1): ISO from ClinVar PMID:34409081
- Il1r1 (interleukin 1 receptor type 1): ISO from ClinVar PMID:34409081
- Tgfbr1 (transforming growth factor, beta receptor 1): ISO from ClinVar
- Smad3 (SMAD family member 3): ISO from ClinVar PMID:20301312
- Mir193b (microRNA 193b): treatment, ISO PMID:33403385
- Slc9a4 (solute carrier family 9 member A4): ISO from ClinVar PMID:34409081
- Nox1 (NADPH oxidase 1): ameliorates, ISO PMID:17502491
- H19 (H19 imprinted maternally expressed transcript): ISO PMID:33403385 | treatment, ISO PMID:33403385
- Tagln (transgelin): treatment, ISO PMID:33403385
- Il1rl2 (interleukin 1 receptor-like 2): ISO from ClinVar PMID:34409081
- Tgfbr2 (transforming growth factor, beta receptor 2): ISO from ClinVar PMID:17576681
- Smad2 (SMAD family member 2): ISO from ClinVar PMID:25741868
- Ephb1 (Eph receptor B1): ISO PMID:30787994
- Il18r1 (interleukin 18 receptor 1): ISO from ClinVar PMID:34409081
- Efemp2 (EGF-like fibulin extracellular matrix protein 2): ISO PMID:23518852
- Mmp9 (matrix metallopeptidase 9): treatment, ISO PMID:33403385
- Best3 (bestrophin 3): ISS from MouseDO
- Fbn1 (fibrillin 1): ISO from ClinVar PMID:10533071; ISS from MouseDO
- Il18rap (interleukin 18 receptor accessory protein): ISO from ClinVar PMID:34409081
- Mylk (myosin light chain kinase): ISO from ClinVar PMID:21055718
- Slc9a2 (solute carrier family 9 member A2): ISO from ClinVar PMID:34409081

Disease: aortic dissection
An aortic disease that is characterized by tearing of the intimal layer of the aorta resulting in separation of the layers of the aortic wall.
Identifier: DOID:0080685
Synonyms: acute aortic dissection; acute aortic dissections; aortic dissections
Parent terms: is a aortic disease
